microRNA set: ectodermal cell fate commitment (GO:0001712)
Species: Mus musculus
Database: miEAA, GO Annotations indirect mature

microRNAs (4):
mmu-miR-320-3p, mmu-miR-124-5p, mmu-miR-24-3p, mmu-miR-470-5p
